# regulation of microtubule-based process (GO:0032886)

Organism: Mus musculus
Source: miEAA, GO Annotations indirect mature

microRNAs (57):
mmu-miR-384-3p, mmu-miR-195a-5p, mmu-miR-568, mmu-miR-15b-5p, mmu-miR-19b-3p, mmu-miR-1906, mmu-miR-466q, mmu-miR-709, mmu-miR-3473c, mmu-miR-7b-5p, mmu-miR-223-3p, mmu-miR-425-5p, mmu-miR-297a-5p, mmu-miR-1928, mmu-miR-222-3p, mmu-miR-30e-5p, mmu-miR-143-5p, mmu-miR-322-5p, mmu-miR-758-3p, mmu-miR-24-3p, mmu-miR-541-5p, mmu-miR-34b-5p, mmu-miR-466f-3p, mmu-miR-142a-5p, mmu-miR-669c-3p,
mmu-miR-136-5p, mmu-miR-17-5p, mmu-miR-599, mmu-miR-9-5p, mmu-miR-362-3p, mmu-miR-467f, mmu-miR-495-3p, mmu-let-7b-5p, mmu-miR-1970, mmu-miR-324-3p, mmu-miR-149-5p, mmu-miR-340-5p, mmu-miR-466o-3p, mmu-miR-503-5p, mmu-miR-1192, mmu-miR-221-3p, mmu-miR-181a-5p, mmu-miR-344h-3p, mmu-miR-205-5p, mmu-miR-301b-3p, mmu-miR-155-5p, mmu-miR-497a-5p, mmu-miR-466m-3p, mmu-miR-329-3p, mmu-miR-1907,
mmu-miR-16-5p, mmu-miR-669f-3p, mmu-miR-697, mmu-miR-15a-5p, mmu-miR-344-3p, mmu-miR-26a-5p, mmu-miR-3969
